Set: PMC9109599-EMS143927-supplement-Supplementary Tables.xlsx-Table 4D-Table 4D Gene Signatures For KDR CXCR4 And KDR CXCR4- hPSCs Compiled Using Genes From Table 3B Where Log2 FC 1 And P-Value 0 05 KDR
Species: Homo sapiens
Database: Enrichr library Rummagene kinases
Study: PMC9109599
Set type: gene sets mined from supplementary tables of open-access papers
Resource: https://rummagene.com/

Genes (500):
AADAC, AAMDC, ABCA1, ABCA4, ABCB4, ACKR3, ACTA2, ACTBL2, ACVRL1, ADAM12, ADAM9, ADAMTS18, ADAMTS2, ADAMTS9, ADAMTSL1, ADCY6, ADGRA2, ADGRE2, ADGRE5, ADGRL4, ADHFE1, ADORA1, ADRA2A, ADTRP, AHR,
AKAP4, AKR1B10, AKR1B15, AKR1C1, AKR1C2, AKR1C3, AKR1C4, ALCAM, ALDH1A2, ALOX5AP, ALX4, AMPD3, ANGPT1, ANGPT2, ANGPTL4, ANO4, ANXA1, AP1S2, APCDD1, APOA1, APOA2, AQP1, AQP9, ARHGAP15, ARHGAP18,
ARHGDIB, ARHGEF3, ARL4A, ARSI, ART4, ASXL3, ATP7B, BCO2, BGN, BMP6, BNC2, BRINP2, BTBD19, C1QTNF6, C3AR1, CA3, CACNA1E, CALCA, CALCRL, CAMK2A, CAST, CCDC80, CCDC81, CCL2, CD248,
CD44, CD47, CDH5, CDH6, CDK15, CDKN2A, CDKN2B, CDO1, CERKL, CFI, CHI3L1, CHRNA9, CLEC12A, CLEC12B, CLEC1B, CLIP4, CNR1, CNTNAP5, COL11A1, COL15A1, COL19A1, COL1A1, COL1A2, COL24A1, COL3A1,
COL4A1, COL4A2, COL4A6, COL5A1, COL6A3, COL8A1, COLEC11, COXFA4L2, CPED1, CPNE8, CRHBP, CRISPLD2, CSF1, CSGALNACT1, CSRNP1, CSRNP3, CSRP1, CST3, CTNND2, CTSB, CTSE, CXCR4, CYB5A, CYP1A1, CYP1B1,
CYP2J2, CYSLTR1, CYSLTR2, CYTL1, DAB2, DACH1, DCN, DDR2, DGKH, DIRAS2, DKK2, DLK1, DLL4, DNM3, DPYSL3, DUSP4, ECM1, ECSCR, EDIL3, EDNRA, EGFLAM, EIF1AX, EIF1AY, ELK3, ELOVL2,
EMP1, ENDOD1, ENO2, ENPP2, ENTPD3, EPHA7, EPHB1, ERBB4, ERG, ESAM, F2RL2, F5, FABP3, FAM114A1, FAM124B, FAM78B, FAT4, FBLN2, FBN1, FGL2, FHOD3, FIBIN, FILIP1, FLI1, FLRT2,
FLT1, FRMPD4, FZD7, GAB2, GAB4, GAP43, GBGT1, GBP5, GFOD1, GFRA2, GFRA3, GJA4, GLRB, GLRX, GNA14, GNG11, GPD1L, GPX2, GREM2, GSTA1, GSTA2, GSTA3, GSTA5, HAND2, HAVCR1,
HGF, HHIP, HNF4A, HOPX, HOXA13, HP, HPR, HS3ST1, HS3ST4, HSPB6, HTRA1, ICAM2, IGF2, IGFBP5, IGSF10, IL1A, IL2RB, IL33, IL7R, INHBA, INPP1, ITGA2, ITGA3, ITGA4, ITGAV,
ITIH5, JAM2, KCND3, KCNJ2, KCNK10, KCNMA1, KCNQ5, KCTD12, KIAA1671, KLHL14, KLHL4, KLHL41, KYNU, LANCL1, LAPTM5, LGALS1, LGALS2, LGI1, LIMCH1, LINGO2, LIX1, LMO2, LMO3, LNPEP, LOX,
LOXL1, LOXL2, LRP11, LRP1B, LRRC17, LRRC32, LTBP2, LTK, LUM, MAN1A1, MASP1, MBNL1, MBNL2, MCHR1, MECOM, MEF2C, MEIS1, MGAT4A, MICAL2, MMP1, MMP10, MMP28, MMRN1, MORC4, MPP4,
MRAP2, MS4A4A, MS4A4E, MSRB3, MTUS2, MVB12B, MYBPH, MYL10, MYLIP, NAALAD2, NAV3, NCALD, NDNF, NDP, NDRG1, NEFL, NEFM, NEK5, NFATC1, NFATC2, NFIA, NID2, NIPAL4, NKAIN4, NLGN1,
NMUR2, NNMT, NPNT, NPR3, NT5E, NTRK3, NXPH3, OIT3, OLFML2B, OSBPL10, P2RY1, PALMD, PAPPA, PAQR8, PARM1, PARVA, PCDH11X, PCDH11Y, PCDH17, PCDH7, PCDHAC1, PCDHAC2, PCDHB11, PCDHB12, PCOLCE,
PDE11A, PDE4B, PDGFC, PDLIM3, PDPN, PEAR1, PECAM1, PGM5, PGR, PHF19, PHKA1, PID1, PITX1, PITX2, PKDCC, PLAGL1, PLAT, PLCB4, PLCL1, PLD1, PLK2, PLSCR5, PLVAP, PLXNA4, POSTN,
PPARGC1A, PPFIBP2, PPP1R12B, PRDM1, PRKCA, PRKCE, PROX1, PRPH, PRR5L, PRR9, PRRX1, PTPRB, PTPRN, RAB32, RAC2, RANBP3L, RAPGEF5, RARB, RBMS3, RELN, RERG, RFTN2, RGN, RGR, RGS1,
RGS2, RGS5, RHOBTB1, RHOH, RHOJ, RIMS3, RIN2, RNASE1, RPRM, RSPO2, S100A16, S100A4, S100A6, S100Z, SAMSN1, SBSPON, SCUBE3, SDK1, SELL, SEMA3A, SEMA3D, SEPTIN6, SERPINB8, SERPINE1, SEZ6L,
SFXN3, SGMS2, SH3TC2, SHOX2, SHROOM4, SLC18A1, SLC19A3, SLC24A2, SLC30A10, SLC39A2, SLC46A3, SLC4A4, SLIT3, SLITRK6, SLN, SMAD9, SMARCD3, SMIM3, SNCAIP, SOBP, SORBS2, SOX7, SPRR2A, SPRR2B, SPRR2D,
SPRR2E, SPRR2F, SPRR2G, SRPX2, SRSF8, SST, ST3GAL5, ST7, ST8SIA4, STAR, STMN2, STON1, STON1-GTF2A1L, STX3, STXBP6, SULF2, SYNE1, SYNPO, SYNPR, SYTL2, SYTL4, TBX2, TBX20, TBX5, TDO2,
TECRL, TEK, TFPI, TFPI2, TGFB2, TGFB3, TGFBI, TGFBR3, THBS1, THSD7A, TIMP1, TIMP3, TLL1, TLR4, TLR6, TM4SF1, TMCC3, TMEM100, TMEM117, TMEM119, TMEM132C, TMEM200B, TNC, TNFAIP6, TNFRSF19,
TNFSF4, TNIK, TNS1, TPD52L1, TRABD2B, TRIL, TRIM55, TRIM9, TRPA1, TRPC6, TSHZ1, TSPAN13, TSPAN15, TVP23B, TVP23C, TVP23C-CDRT4, TWIST1, UACA, UTS2, VASH1, VCAM1, VTN, WNT2, ZEB2, ZFPM2
